Set: LN-308
Species: Homo sapiens
Database: Enrichr library DepMap WG CRISPR Screens Broad CellLines 2019
Set type: genes whose CRISPR knockout reduces the fitness of a cancer cell line
Resource: https://depmap.org/

Genes (325):
PTCD1, QRICH1, UBE4B, CWC25, MRPL47, ACOT12, BTF3, PABIR1, TMEM82, SNAPIN, STAMBP, CDIN1, CTDNEP1, OPA1, LTBP3, NSMCE4A, AVIL, CDS2, SGPP1, CGN, CDH5, FGF3, HAPLN2, CDC25B, CAND1,
FBXW11, MRPL51, WRN, PTTG1, SCNM1, MAP1LC3B, DMRTA2, CCNL2, CYFIP1, YWHAZ, PRUNE1, IGF2BP2, DNM1, ZNF695, CUL7, GET4, MCAT, MINDY2, ANXA9, CDC42SE1, CALCB, MBNL1, TGFBR1, SERF2, NFATC2IP,
MEX3A, MARCHF9, GABPB2, MRPL22, YPEL1, MCRS1, LIN52, MYCBP, ITGAV, TBL1XR1, CEP152, PYGM, MEN1, KMT2D, H2AC18, RPUSD2, CHLSN, ABHD17A, LSM10, MPV17L, BRAT1, SYNPO2L, H2BC21, DPF2, NUDT17,
PRAMEF12, LINC02875, SLC39A10, UPF3A, ADAR, INPP4A, ATP5PB, CENPP, GLRX3, POLG, GOLGA8R, JUNB, KEAP1, DHFR2, HAX1, ANKRD11, POTEH, MRM3, SMARCA5, COQ7, LCE2C, CARS2, CASZ1, CDK13, KRTAP15-1,
TRUB2, NSRP1, ARHGAP9, RAB11A, ZFR, GABPB1, ANKRD17, INHBC, CMIP, TM7SF2, ACP6, PNISR, APC, EEF1AKMT3, CASC3, PALB2, ATIC, NDUFS1, SLC26A10P, DHRS7B, POLR1G, KIF2C, DIDO1, TRAPPC2L, LTB4R2,
TRMT6, PDE12, GJA5, TRIT1, NDUFS3, ZNF367, IPPK, CEBPB, PTDSS1, CERCAM, SMG8, DNAJC13, SSB, SKAP1, PRP4K, MRM2, AMD1, WDR83, TSPAN31, NUP58, PPIAL4D, SLF1, C3orf38, MRPL44, S100A2,
BCCIP, MTERF4, LCE3A, ACTG1, KPNA6, CDK4, EHD1, DAZAP1, PFAS, CNEP1R1, RER1, DHX35, CHRNG, CCDC43, RPUSD4, MTRNR2L1, RNF103, ELAVL1, ECM1, SAP130, MRPS2, RPUSD3, MRPL46, PSAT1, PSMD9,
ABCG1, RORC, PLEKHN1, ATP5PO, THEM5, ZC3H13, KDSR, GON4L, CDC42BPG, NOA1, UBIAD1, TAF1A, RFFL, C19orf25, AGAP2, TAF4, SOS1, SELENBP1, GPATCH1, ELF2, ADNP, HJV, IRAK4, GTF2H2, BOLA1,
IGHMBP2, PRKAR1A, PCDHA4, FSCN2, CIART, TFAP2C, PPIAL4G, GPI, MPHOSPH6, NEK6, LYSMD1, GPHRA, ENSA, NKX2-5, RBSN, RASGRP2, MPRIP, CLK2, TRMT10C, GOLGA6L6, MRPS28, TTC14, GOLPH3L, LURAP1, CYP27B1,
C2CD4D, COX11, HNRNPCL1, MRPL37, OGDH, MINDY1, TRIM49C, BRIP1, ARID1A, MRPL58, PRODH, MAP4K2, DTX3, ZNF133, CAMLG, FCGR1BP, SLC25A28, DDRGK1, RAD54L2, GTF3C3, SPRR2G, TBP, NSUN4, LEMD2, ADSS2,
TMED10, CCDC12, XPOT, YTHDF2, UXS1, DDX28, OXSM, SNED1, KCTD10, KIF5A, TFB1M, DDIT3, PAICS, SUDS3, TIPRL, LDAH, TYMS, SSH1, LCN10, NBPF15, MIMS1, NMNAT1, TEAD1, WHAMM, CLPB,
MRPL24, LCE2A, RPIA, EIF4E2, CEP55, PEF1, CBFB, UMPS, OSBP, HS6ST1, KCNA10, CHTOP, TIPE2, H4C15, HYDIN, ANP32E, LCN8, MRPL48, FPGS, FGF19, ZNF658, PRAMEF17, PIP5K1A, UTP6, LENG1,
MMACHC, CSDE1, RIIAD1, PPP1R15A, DHX38, MRPS30, HSPA8, VPS16, OXA1L, H2BC18, TMT1A, LCE1E, ZBTB7A, SDHAF1, EGLN1, INHBE, TEPSIN, NAGLU, DOLPP1, PRDM15, GLI1, ATP5F1A, ABT1, RFC1, YME1L1
